Organism: Rattus norvegicus (genes given as human orthologs)
Source: Harmonizome dataset MoTrPAC Rat Endurance Exercise Training
Set type: tissue sample
Association: gene-tissue sample association by differential expression of gene across tissue samples
Measurement: gene expression by RNA-seq

High expression (11):
- NR1I4 (nuclear receptor subfamily 1 group I member 4)
- CSN1S2BP (casein alpha s2 like B, pseudogene)
- HMGCS2 (3-hydroxy-3-methylglutaryl-CoA synthase 2)
- RAPSN (receptor associated protein of the synapse)
- SLC5A1 (solute carrier family 5 member 1)
- QSOX1 (quiescin sulfhydryl oxidase 1)
- CSN1S1 (casein alpha s1)
- AQP3 (aquaporin 3 (Gill blood group))
- FASN (fatty acid synthase)
- SLC28A3 (solute carrier family 28 member 3)
- CRABP2 (cellular retinoic acid binding protein 2)

Low expression (7):
- FAM131A (family with sequence similarity 131 member A)
- MBOAT7 (membrane bound acylglycerophosphatidylinositol O-acyltransferase MBOAT7)
- SPAG4 (sperm associated antigen 4)
- DGAT2L6 (diacylglycerol O-acyltransferase 2 like 6)
- FAIM (Fas apoptotic inhibitory molecule)
- COL3A1 (collagen type III alpha 1 chain)
- OLFM1 (olfactomedin 1)

Gene list: t70-white-adipose_female_4w
rat tissue sample identified by [tissue]_[sex]_[age in weeks] (Molecular Transducers of Physical Activity Consortium)
